# L-histidine transmembrane transporter activity

Organism: Candida albicans SC5314
Source: Gene Ontology annotations
Aspect: molecular function
Evidence codes: IBA biological aspect of ancestor; IDA direct assay; IEA electronic annotation

Enables the transfer of L-histidine from one side of a membrane to the other. L-histidine is 2-amino-3-(1H-imidazol-4-yl)propanoic acid.

Genes annotated directly (4):
- AVT4 (Avt4p): enables, IEA
- AVT7 (Avt7p): enables, IBA
- CAALFM_C604110WA (aspartate/glutamate transporter): enables, IEA; IBA
- CAN1 (Can1p): enables, IDA PMID:9180275; IDA PMID:8299168

Identifier: GO:0005290
Parent terms: is a aromatic amino acid transmembrane transporter activity; is a basic amino acid transmembrane transporter activity; is a L-amino acid transmembrane transporter activity; is a azole transmembrane transporter activity
